Relations of Homo sapiens TIMM21 in curated interaction databases, through Pathway Commons

TIMM21 interacts with ABCE1 (BioGRID) [PMID 25659154]; AURKB (BioGRID) [PMID 31586073]; BRD8 (BioGRID) [PMID 31753913]; C15orf48 (BioGRID) [PMID 27499296]; CCNF (BioGRID) [PMID 36114006]; CMC1 (IntAct) [PMID 23260140]; COA1 (IntAct) [PMID 23260140]; COA3 (IntAct) [PMID 23260140]; COQ9 (BioGRID) [PMID 27499296]; COX14 (IntAct) [PMID 23260140]; COX4I1 (IntAct) [PMID 23260140]; COX6C (IntAct) [PMID 23260140]; CYLD (BioGRID) [PMID 27591049]; DNAJA3 (BioGRID) [PMID 33957083]; DUSP6 (BioGRID) [PMID 27432908]; EGLN3 (BioGRID) [PMID 26972000]; EMG1 (BioGRID) [PMID 33961781]; EPHA2 (IntAct/BioGRID) [PMID 35384245]; ERBB2 (IntAct/BioGRID) [PMID 24189400, 35384245]; ESRRB (BioGRID) [PMID 24189400]; EYA2 (BioGRID) [PMID 27432908]; EYA3 (BioGRID) [PMID 27432908]; GRK7 (IntAct/BioGRID) [PMID 32707033]; HNF4A (BIND) [PMID 14988562]; HSPB1 (BioGRID) [PMID 30669930].
TIMM21 interacts with IMMP1L (IntAct/BioGRID) [PMID 31617661]; IMMP2L (IntAct/BioGRID) [PMID 31617661]; LMBR1L (BioGRID) [PMID 31073040]; LRRK2 (IntAct) [PMID 31046837]; MAD2L2 (IntAct/BioGRID) [PMID 29656893]; MAIP1 (BioGRID) [PMID 27499296]; MRPL40 (IntAct) [PMID 23260140]; MRPL46 (IntAct) [PMID 23260140]; MRPL48 (IntAct) [PMID 23260140]; MRPL58 (IntAct) [PMID 20186120]; MT-CO1 (IntAct) [PMID 23260140]; MTMR12 (BioGRID) [PMID 27432908]; NDUFA4 (BioGRID) [PMID 27499296]; NDUFB8 (IntAct) [PMID 23260140]; PLEKHA4 (BioGRID) [PMID 31091453]; RDH13 (IntAct) [PMID 23260140]; RNF4 (BioGRID) [PMID 29180619]; SLC25A5 (IntAct) [PMID 23260140]; SLC25A6 (IntAct) [PMID 23260140]; SMIM20 (IntAct) [PMID 23260140]; SURF1 (IntAct) [PMID 23260140]; TAGLN (IntAct) [PMID 32774160]; TBC1D32 (BioGRID) [PMID 32060556]; TERT (BioGRID) [PMID 23741361]; TIMM23 (IntAct) [PMID 23260140].
TIMM21 interacts with TIMM50 (IntAct) [PMID 23260140]; TMEM223 (IntAct) [PMID 23260140]; TMPRSS11B (BioGRID) [PMID 34709727]; TMPRSS4 (BioGRID) [PMID 34709727]; TRIM28 (BioGRID) [PMID 29955894]; TUBA1A (IntAct/BioGRID) [PMID 29568061]; UBQLN2 (IntAct/BioGRID) [PMID 32296183]; ZRANB1 (BioGRID) [PMID 35944360].
TIMM21 is in a complex with CMC1 (CORUM) [PMID 23260140]; COA1 (CORUM) [PMID 23260140]; COA3 (CORUM) [PMID 23260140]; COX14 (CORUM) [PMID 23260140]; COX15 (CORUM) [PMID 23260140]; COX16 (CORUM) [PMID 23260140]; COX4I1 (CORUM) [PMID 23260140]; COX5A (CORUM) [PMID 23260140]; COX6C (CORUM) [PMID 23260140]; DNAJC15 (IntAct) [PMID 10339406, 14681455, 32074073]; DNAJC19 (IntAct) [PMID 10339406, 14681455, 32074073]; GRPEL1 (IntAct) [PMID 10339406, 14681455, 32074073]; GRPEL2 (IntAct) [PMID 10339406, 14681455, 32074073]; HSPA9 (IntAct) [PMID 10339406, 14681455, 32074073]; MT-CO1 (CORUM) [PMID 23260140]; MT-CO2 (CORUM) [PMID 23260140]; MT-CO3 (CORUM) [PMID 23260140]; PAM16 (IntAct) [PMID 10339406, 14681455, 32074073]; ROMO1 (IntAct) [PMID 10339406, 14681455, 32074073]; SURF1 (CORUM) [PMID 23260140]; TIMM17A (IntAct) [PMID 10339406, 14681455, 32074073]; TIMM17B (IntAct) [PMID 10339406, 14681455, 32074073]; TIMM23 (IntAct) [PMID 10339406, 14681455, 32074073]; TIMM44 (IntAct) [PMID 10339406, 14681455, 32074073]; TIMM50 (IntAct) [PMID 10339406, 14681455, 32074073].